Mild Hereditary Factor Viii Deficiency Disease
Homo sapiens, Harmonizome dataset DisGeNET Gene-Disease Associations

Link: https://www.disgenet.org/browser/0/1/0/C0272324
Set type: disease
Association: gene-disease associations curated from genetic association studies
Measurement: genetic association by data aggregation from genome-wide association and other genetic association studies

Genes (11):
AK3 AVP CACNA2D2 COX8A F11 F8 F9 HLA-DRA HLA-DRB1 RBM45 VWF
